Organism: Homo sapiens
Source: Harmonizome dataset PhosphoSitePlus Phosphosite-Disease Associations
Set type: disease
Association: protein-disease associations where mutation of phosphosite on protein is implicated in disease
Measurement: association by literature curation

Genes (12):
- AR (androgen receptor)
- ARHGEF2 (Rho/Rac guanine nucleotide exchange factor 2)
- CALD1 (caldesmon 1)
- CREB1 (cAMP responsive element binding protein 1)
- CTNNB1 (catenin beta 1)
- EIF4E (eukaryotic translation initiation factor 4E)
- H3C1 (H3 clustered histone 1)
- NKX3-1 (NK3 homeobox 1)
- SRC (SRC proto-oncogene, non-receptor tyrosine kinase)
- STAT3 (signal transducer and activator of transcription 3)
- TNK2 (tyrosine kinase non receptor 2)
- WWOX (WW domain containing oxidoreductase)

Gene set: prostate cancer
A male reproductive organ cancer that is located_in the prostate. (Human Disease Ontology, DOID_10283)
